ankyrin-1 complex
Gallus gallus, Gene Ontology annotations

A complex composed of ANK1, RHCE, RHAG, SLC4A1, EPB42, GYPA, GYPB and AQP1, that functions in the stability and shape of the erythrocyte membrane in human.

Identifier: GO:0170014
Synonyms: ankyrin complex; erythrocyte ankyrin-1 complex
Parent terms: is a membrane protein complex
Aspect: cellular component
Evidence codes: IEA electronic annotation

Genes annotated directly: part of, IEA (5):
ANK1 AQP1 EPB42 RHAG SLC4A1
